MEPCE (Homo sapiens): relations recorded in MSigDB transcription factor motif sets

MEPCE has its expression controlled by BACH2; BPTF; CRX; E2F1; E2F4; FOXO4; HNF4A; LEF1; MAZ; MTF1; MYC; NFE2; NRF1; PAX4; POU1F1; RB1; SP1; TFDP1; TFDP2; TLX2; ZIC2.